dorsal entopeduncular nucleus
Mus musculus (genes given as human orthologs), Harmonizome dataset Allen Brain Atlas Adult Mouse Brain Tissue Gene Expression Profiles

Set type: tissue
Association: gene-tissue associations by differential expression of gene across tissues
Measurement: gene expression by in situ hybridization

High expression (429):
ICE2, CLDND2, SLC22A15, LRAT, RASL12, GLI3, VASH2, VMO1, MYBPH, SKAP1, OR10V1, TCF21, SYDE1, IFT140, UBE3D, BLOC1S3, MFSD1, ZXDC, BORA, DPT, TOPBP1, GOLGA7, RNF151, SEMA4D, LMBR1,
CSRP1, QTRT2, CABP2, TSPAN2, ASPA, C6orf15, WNT3A, CENPL, TP73, APOA1, DNAJB13, ERGIC2, PRSS46P, RAB31, TACC3, S100G, ABCA9, DNAL1, OTOP3, KLHDC9, IFFO2, ZSCAN12, LCN2, BPGM, RNASEH2C,
ADAD2, PMCH, GARRE1, SFTPD, CHST3, TOP1MT, RALGDS, TMEM217, TCERG1, TECTA, MTERF1, PCDHA1, SPATA9, STAT4, BMP2K, CXCL17, DMBX1, ADAMTS13, MRM2, OR51I2, RAI1, OPALIN, ZFP92, KLHL25, HOXC11,
TSLP, CLEC4M, RBBP9, IGHMBP2, MED29, TPGS1, ACTRT3, SUMO3, POLR3D, MGAM, CDC42EP2, MVK, CLRN1, PDCD11, ZNF408, CCDC70, CCP110, PCDHGA3, MCM9, AZI2, GPR33, MYL6B, GPR82, DYNLT1, FMO2,
COX7A2L, NR1I3, SLC35F2, TMEM167B, KDM4D, IFRD2, UGT3A1, TRIM59, TSGA10IP, PDZD7, PARP3, NEURL2, ZNF507, SLC10A1, RETREG1, NANOS1, NGRN, MIS12, XIRP2, TP63, FCRL5, PLEC, PPP1R14A, RIOK2, DNAJB8,
TXNDC8, ZSCAN22, TRIM26, SAP18, TAB3, LHFPL4, ADCY10, NFKBIZ, CFAP52, CPVL, CENPC, TEX56P, C6orf120, RNASE13, ZNF710, HCRT, GPX1, ZNF641, FBXW10, ITGA1, KCNH6, DPAGT1, SLC22A24, TEPSIN, TOR1AIP2,
RAD54L2, HHIPL1, COL22A1, FRMD8, CNGA1, TRPM1, ACTBL2, FFAR3, WFDC5, BMPER, FLJ22184, CCR10, SLC29A3, SLC44A1, SOX21, DCAF17, C11orf52, KLK9, ITPRIPL1, ARMCX3, IL2RG, LAMP2, ALDH3B1, CCDC42, RTKN2,
PIK3R2, TUBE1, PATE2, CDH23, STAR, DUSP23, HYCC1, WIPI1, UCN3, ACSL5, MAB21L3, IL12B, CENPT, OTUD7B, DACH2, EIF4A2, NSMCE2, PKD2, PLEKHA3, GARIN1B, SACK1E, AMTN, SOX10, LENG1, AZGP1,
ACER3, NOP14, USP44, C1orf174, IRF6, EPHB2, CARF, CD5, CLCA2, MOB1A, ACOT12, RNF122, PTPN7, HAS2, POLD1, ABRACL, NOXA1, ATG4A, RAD51, MPHOSPH9, MAGT1, ALG5, GRAP, ST6GALNAC1, CD200R1,
LMO1, MYH3, MORN5, AREG, ARHGAP24, CFAP206, PHKA1, GPR45, SRPK1, CLDN4, LANCL3, SLPI, TNF, NEK3, C1orf74, ENPP6, CDC27, ADRA2A, CNOT10, OLIG1, DAAM1, NUBPL, NCAPH, BPIFB4, HTR7,
RANBP17, PEX2, NENF, PRSS22, CETN2, SEMA4B, SPIRE2, IFI44L, OR52I2, XIAP, ANKRD42, BHLHA15, CTPS1, PTF1A, TMCO6, GABRR1, TCERG1L, SKA2, RBL1, AFM, TIPARP, FIGN, TBX2, SLC28A3, MKNK2,
LBH, CEND1, TMEM26, XPA, PAF1, GALNT6, GPR55, KLF12, GABRP, DRD3, GFRA4, C2CD3, CCNB3, TRH, CARD11, AUNIP, WDR31, AKT1S1, BFSP2, GSN, REM2, FAABTP, OCRL, SKIC3, ARHGAP45,
IGFBP1, IL7R, RTKN, AGMAT, TNXB, FHDC1, MARVELD2, RPF2, SPATS2L, CSAD, TMC5, ZNF416, NUP35, PTP4A1, ARHGEF18, NUSAP1, ZNF276, DHRS13, ARRDC5, SPATA6, LSM12, GLYAT, RBM11, CEP63, GAREM2,
PMEL, PWWP2B, GRN, PAFAH2, NPC2, CDK15, ANKRD11, MANBA, GET3, GNG2, TNFRSF14, AGO1, TBL3, ICAM4, PTGES3L, TBC1D16, USPL1, GPR107, ARRDC3, PADI4, ITGAL, RFX4, DRC4, UGDH, SAPCD2,
CERS4, BPIFB3, UCKL1, CBY2, SYT15, GTSF1, TEDC2, ARHGAP23, ARV1, NPM2, HMGCLL1, CLHC1, ZNF569, UBE4A, PHLPP1, KLHL5, MEOX2, ABCF1, C11orf65, TM7SF2, SLC45A1, TNNI1, TMC3, NPHP1, MOBP,
CBX4, RSBN1, F2RL1, HIGD1C, NCKAP5, POLA1, FLII, FGFBP3, TFAP2E, FEZF1, PTPN23, HOOK2, NEMP1, SGCA, PGLYRP1, TSPAN32, AMACR, ASPN, TPRG1L, ZDHHC9, SGCG, TNRC6A, BUD23, CDX1, SLC35E1,
ABHD12B, ZBTB39, LIMK1, TNFRSF17, SGK2, LPAR1, VWC2L, GLP1R, CLIC4, CPA2, CAVIN3, DENND6A, STYXL1, PGPEP1L, PUF60, KRT31, SIMC1, LYPD8, THBS2, ELL3, CCR5, GNGT2, ZDHHC3, RAVER1, ERBB4,
BRWD3, WDR1, ZMAT5, MYO3B

Low expression (494):
DNASE1L1, ZNF780B, CHST14, FTH1, DAO, ABCG8, GDF10, CFLAR, CYP2C18, IL1R2, GRK4, SPOPL, C12orf71, PRDM5, TBC1D8B, GFRAL, RNF213, GNG10, MKKS, NT5C2, CCDC71L, SLC6A2, KHSRP, GZMA, TSPYL5,
AK8, ETFB, DDX20, TDO2, UBQLN3, CENPU, PCDHGB1, EEF1D, SLC22A16, HIPK3, NAF1, LOC102723899, MAP2K2, BLZF1, USP35, LTC4S, LAYN, MLIP, PEX26, DTWD1, CEP20, OR2C1, ZKSCAN5, GATA4, MEI4,
MPP7, CSPP1, RILPL2, ASB11, HAT1, RNF144A, MSANTD1, C5orf63, NDUFAF2, MYOF, PGC, NPVF, ANXA4, CATSPERD, WSCD2, XKR8, SMOC2, FUT4, RTN4IP1, KCNQ4, GPR87, CTLA4, RALGAPB, CLEC5A, DNAAF2,
HAO2, PHF7, FAM8A1, CDKL4, EXOC4, STAG1, NEB, SLC16A5, CEL, SH2D4A, ZFP2, GIPR, RBM15, TUBGCP4, BCL2A1, MXD1, FPGT, CEBPG, ARHGAP6, ZNF519, KYAT3, DNAAF6, ZFP3, INTU, C12orf60,
SUDS3, WASF1, PGK2, TAS2R38, ING3, GREB1L, KIF21B, METTL18, ZC4H2, SAXO2, TSACC, INCENP, SYNE2, COL5A3, IGF2R, B3GNT7, VIT, GLT1D1, PCDHA2, NOL4, C2orf76, IRF4, PLK5, SPRR1A, GTSF1L,
GRM6, CHM, COA4, SNTA1, ZNF275, GLYCTK, NCF4, MRPL11, SLC15A3, TBX22, ZNF652, RNF222, ZBTB10, OR10W1, ABCC1, FUNDC1, DENND3, RNF41, RCOR2, STOM, C1QTNF9B, CFAP97, ROCK1, LY6G5C, CASP2,
C10orf62, NUP153, TAMM41, CFP, RLN1, APOL2, CCDC38, TMEM150C, NSD3, LAPTM4B, DUSP18, OSTN, FIBCD1, ERCC6L, TATDN3, CCL3L3, PRR23A, MFSD2B, LARP4, FHIP1A, GARIN5A, RBBP4, KL, FBXO47, ANGPTL4,
TESK1, SLC7A8, LEMD3, ZC3H7B, TNFAIP8, SLC9A3, GINS3, MEX3A, FSIP2, KCTD14, IFT46, TTPA, KBTBD2, DHPS, PIKFYVE, SEPTIN5, CEP128, PEX11B, ACTL9, PAK1IP1, SNN, VPS13B, CCDC97, ATF6, LYAR,
DAPL1, CSTF1, ZIC2, LEP, DPPA2, RABGAP1, SHLD1, UAP1L1, SCGB3A2, FOXC1, ADGRG4, DUSP4, NIFK, SOCS3, PFDN4, SPMAP1, NCF1, SUSD4, ZNF367, PLAC8L1, ARAP2, PRSS21, ZNF18, CCR8, ACAT2,
ERICH3, TMEM154, BRD7, SLC25A44, GALNT15, USP53, ZNF467, DTD2, STYXL2, KRT80, CLEC16A, OR2T6, MOB3A, MBD2, CHMP2B, MYRFL, CCDC90B, ZC3H12B, B3GALT1, ZNF277, HPS4, LACC1, EXOC5, VPS36, SLC35D4,
GOLPH3, DHX35, PRDM10, HDAC4, DNAH12, TERF2, CD34, ZNF608, MRPL40, RASA2, RHPN1, COG5, AVPR2, HACD1, RAB12, CLDN17, NMNAT1, ELOC, PSME3, TAF11, PMPCA, PYCR1, TFAP2B, YEATS4, IL2RA,
F9, ZNF473, GPR15, PCBD2, KCNU1, RBIS, PIK3CB, UCHL5, JRKL, DPM2, BORCS5, RNF19B, KIRREL2, BMPR1A, ADGRD1, BIN3, ING2, PBXIP1, NEURL1, CCDC138, DDX49, LY6G5B, ATXN7L1, CGGBP1, GPAM,
COQ3, C5orf46, MAN1C1, ARMCX5, HOXC5, SLC35E3, MMD2, PSMC3, MITD1, CLN8, LGR4, NFYA, RNF217, CASQ1, PCDHAC1, COL27A1, KLHL34, EIF3K, TSEN15, TMEM255B, PRPH2, TRIO, METTL3, OMD, RHOBTB2,
THAP7, SAXO5, PORCN, ANKRD35, HELZ, BMAL1, EPHX1, DOCK5, CXXC1, PPIL6, BMP5, TAF5L, DRC10, CD14, RB1CC1, DAND5, COL5A1, ACTN1, TMEM44, SLC16A9, IQUB, CIBAR1, ZNF180, PPP1R13B, ST6GALNAC2,
MAP3K19, ARHGAP17, TOMM22, CORO2B, VAX2, COG4, MAGEB18, FBXL17, MYADM, C12orf56, IQCK, LAMA3, MICB, LAMTOR3, RHOF, MLF1, VPS26B, MNT, SLC38A12, CNOT8, SOWAHB, GZMK, ZNF282, SLC35D1, DPP8,
TRAPPC11, HMGCL, GLT8D2, UMODL1, CACTIN, CYTH4, ADGRA2, HEMK1, NLRP2, ZC3H8, MYO1E, ZNF827, ATP6AP2, EFCAB6, ANKEF1, ARHGEF28, RAD50, GAS2L1, KIF4A, MYO9B, KLHL28, MRPS18C, LOC100132146, MPEG1, CNOT4,
NUS1, OR8D4, GRB14, LYST, RHOJ, SPO11, AKNAD1, LGALS3, KLHDC7A, TPRG1, NOTCH2, MED10, PRKD2, PDLIM4, INSC, CYB5R4, TOR1A, CRBN, MYO5C, TPM3, ABCA6, NUDT16L1, C11orf86, MIEF1, POLR2A,
INTS11, BRD10, SLC35E4, MAP4K1, MITF, SYCP3, IFNK, USP36, HEATR5A, HECW1, SUOX, PHYKPL, PLSCR4, ASB5, HEPHL1, SPEN, CTDP1, PDE6C, SLC7A7, FILIP1, ATP5MF-PTCD1, SALL4, MEOX1, HUS1, PARP16,
BYSL, OSGEPL1, PAK6, GXYLT1, CFAP251, BRI3, CCL25, GLRX2, SERAC1, KSR1, GSDMA, ADA, OR3A3, JAGN1, STX11, TRMT61A, CSNK1A1, CHERP, NAGA, JADE3, PSMC2, AK9, TNMD, GPR179, MTMR3,
HNRNPF, NAA15, DIP2C, ACKR4, TG, LOC100506944, ABHD14A, H3C15, PHIP, DNTTIP2, CSNK1G3, KPLCE, DNAI2, RAPGEF4, FANCM, FSCN3, ROS1, NT5C1A, SEMA4C
